Gene set: TG(18:3(9Z,12Z,15Z)/20:2n6/22:5(7Z,10Z,13Z,16Z,19Z))
Species: Homo sapiens
Database: Harmonizome dataset HMDB Metabolites of Enzymes
Link: http://www.hmdb.ca/metabolites/HMDB55271
Set type: metabolite
Association: protein-metabolite associations by manual literature curation
Measurement: association by literature curation

Genes (34):
APOA1, APOA4, APOA5, APOB, APOC3, APOE, CD36, CEL, CES1, CETP, CPT1A, CPT1B, CPT2, DGAT1, DGAT2, LIPA, LIPC, LIPE, LIPF, LIPG, LPL, MGLL, MOGAT1, MOGAT2, MOGAT3,
MTTP, P4HB, PLB1, PNLIP, PNLIPRP1, PNLIPRP2, PNPLA3, PNPLA4, SLC27A1
